# SWI/SNF superfamily-type complex

Organism: Homo sapiens
Source: Enrichr library Jensen COMPARTMENTS
Set type: proteins located in a subcellular compartment
Resource: http://compartments.jensenlab.org/

Genes (66):
ACTL6A, ACTL6B, ACTR5, ACTR8, ANP32E, ARID1A, ARID1B, ARID2, ATRX, BACC1, BAZ1A, BPTF, BRD7, BRD8, CECR2, CHD3, CHD4, CHD5, CSNK2A1, DAXX, DPF1, DPF3, EP400, GATAD2A, GATAD2B,
HDAC1, HDAC2, HMGXB4, ING3, INO80, INO80B, INO80C, INO80E, KAT5, MBD3, MCRS1, MTA2, NCR1, NFRKB, PBRM1, PHF10, RB1, RBBP4, RBBP7, RSF1, RUVBL1, RUVBL2, SALL2, SMARCA1, SMARCA2,
SMARCA4, SMARCA5, SMARCB1, SMARCC1, SMARCC2, SMARCD1, SMARCD2, SMARCD3, SMARCE1, SS18, SS18L1, TFPT, TRRAP, UCHL5, YY1, ZNHIT1
